GO term: dynein-driven meiotic oscillatory nuclear movement
Species: Saccharomyces cerevisiae S288C
Database: Gene Ontology annotations
Description: Oscillatory movement of the nucleus involved in meiosis I. This oscillatory movement is led by an astral microtubule array emanating from the spindle pole body, and driven by the microtubule motor cytoplasmic dynein.
Identifier: GO:0030989
Synonyms: HNM; horsetail movement; horsetail nuclear movement
Parent terms: is a nuclear migration along microtubule; is a meiotic cell cycle process; part of meiosis I
Aspect: biological process
Evidence codes: NAS non-traceable author statement

Genes annotated directly (5):
- ARP1 (actin-related protein 1): involved in, NAS PMID:18245366
- ARP10 (Arp10p): involved in, NAS PMID:18245366
- JNM1 (Jnm1p): involved in, NAS PMID:18245366
- LDB18 (Ldb18p): involved in, NAS PMID:18245366
- NIP100 (Nip100p): involved in, NAS PMID:18245366

Complexes and other annotated entities (1):
- Dynactin complex: involved in, NAS PMID:18245366
